Organism: Homo sapiens
Source: Enrichr library PFOCR Pathways 2023
Set type: genes read from a pathway figure of a published paper
Resource: https://pfocr.wikipathways.org/

Genes (20):
CARD8, CGAS, IL18, IRAK1, IRF3, IRF7, MAVS, MYD88, NLRX1, NOD1, NOD2, SIGIRR, TANK, TBK1, TLR3, TLR7, TLR8, TLR9, TRAF3, TRAF6

Gene set: PMC5923440 F1
Study: PMC5923440
